ASCL1-19796622 (part 1 of 2)
Mus musculus, Enrichr library ESCAPE

Study: PMID:19796622
Set type: gene sets from embryonic stem cell studies: binding targets, perturbation responses, interactions and screen hits
Resource: http://www.maayanlab.net/ESCAPE/

Up-regulated or higher (1729):
1600014C10Rik, 1700003F12Rik, 1700013H16Rik, 1700016A09Rik, 1700024B18Rik, 1700045I19RIK, 1700048O20Rik, 1700109G15Rik, 1700126G02Rik, 1810062G17Rik, 2200001K16Rik, 2200002J24Rik, 2210016H18Rik, 2210416O15Rik, 2310030G06Rik, 2310065F04Rik, 2510009E07Rik, 2610008E11Rik, 4833418N02Rik, 4833445I07Rik, 4921536K21Rik, 4930405J17Rik, 4930426D05Rik, 4930430J02Rik, 4930448I18Rik,
4930523C07Rik, 4930539N22Rik, 4930547E08Rik, 4930599N23Rik, 4931406H21Rik, 4932412D23Rik, 4933405E24Rik, 4933412E12Rik, 4933431E20Rik, 5031425E22Rik, 5730409E04Rik, 5730410E15RIK, 5730416O20RIK, 5830411K21RIK, 6330444E15Rik, 6430548M08Rik, 6720468P15Rik, 8430423G03Rik, 9230110I02Rik, 9330133O14Rik, 9430021M05Rik, 9530082P21Rik, A330048O09Rik, A330094K24Rik, A730060N03Rik,
A730089K16Rik, A830018L16Rik, A830052D11Rik, A830092I05Rik, A930007I19Rik, Aadat, Loricrin, AB041803, Abat, Abca4, Abcc8, Abcd2, Abcg1, Abcg4, Abcg5, Abhd14b, Abhd15, Abhd3, Abi3, Abtb3, Acaa2, Ackr3, Ackr4, Ackr2, Ackr5, Acp3,
Acsl3, Acsl5, Acss1, Acta1, Acta2, Actg2, Adamts12, Adamts16, Adamts17, Adamts2, Adamts5, Adamts7, Adgrg6, Adora1, Adra2b, Adss1, AF529169, Afap1, Afap1l2, Aggf1, Ago4, Ahr, AI317395, AI413194, Aifm3,
Airn, Akap5, Akap6, Akr1c6, Alcam, Aldh1a7, Alox12e, Alox15, Alpk1, Alppl2, Amfr, Amigo2, Amot, Amy2b, Angpt1, Ank3, Ankrd1, Ankrd2, Ankrd33b, Ankrd50, Anks1b, Anks6, Ano5, Antxr1, Antxr2,
Anxa11, Anxa4, Anxa5, Aopep, Ap3b2, Apba3, Apbb1, Aph1b, Apobec2, App, Areg, Arhgap18, Arhgap24, Arhgap29, Arhgap6, Arhgef16, Arhgef26, Arhgef40, Arhgef6, Arid3a, Arl4c, Armcx3, Armcx6, Arpin, Arpp21,
Arrb1, Arsb, Arsi, Arsj, Asb10, Asb4, Ascl1, Asgr1, Aspa, Asprv1, Atg10, Atoh8, Atp1a2, Atp2a1, Atp2b2, Atp2c2, Atp6v0a4, Atp8a1, AU015228, Aurkc, B130020M22RIK, B230311B06Rik, B230362B09Rik, B2m, B3galt1,
B3gnt8, B4galt4, B630019K06Rik, B930001P03Rik, B930049P21Rik, Bace2, Bach2, Bag3, Bahd1, Baiap2l1, Barx1, BB166591, BC016579, BC024137, BC043934, BC046404, BC048679, BC051019, BC051142, BC057022, BC065403, BC089491, Bcan, Bcl2l1, Bcl7c,
Bglap3, Bhmt2, Bik, Bin1, Bmp7, Brdt, Brsk2, Bsn, Btbd17, Btg1, Btg1b, Btg2, Btla, Btn1a1, Btrc, C030018P15Rik, C030027H14Rik, C130021I20Rik, C130089K02Rik, C1ql3, C1ra, C230066G23Rik, C2cd4c, C2cd4d, C330026H20Rik,
C3ar1, C79589, Ca7, Cabp2, Cacna1g, Cacna1h, Cacna2d3, Cacng6, Cadps, Calcr, Calcrl, Cald1, Calml3, Calr4, Camk2d, Camk2n1, Camkk1, Cap2, Card11, Card19, Casp6, Casp7, Casr, Castor2, Cbfa2t2,
Cbfa2t3, Ccdc136, Ccdc149, Ccdc179, Ccdc180, Ccdc198, Ccdc38, Ccdc68, Ccdc82, Ccl12, Ccnd2, Ccng2, Ccr7, Cd164l2, Cd200r2, Cd27, Cd274, Cd40, Cd44, Cd82, Cd99l2, Cda, Cdc14a, Cdc25b, Cdc42ep1,
Cdc42ep5, Cdh11, Cdh13, Cdh20, Cdh3, Cdh9, Cdhr1, Cdhr5, Cdk15, Cdkl1, Cdkn1a, Cdx2, Ceacam10, Cebpa, Celf2, Celf3, Cend1, Cep112, Cfap299, Cfap300, Cfc1, Cgnl1, Chdh, Chgb, Chl1,
Chn2, Chp2, Chrd, Chrdl1, Chrna4, Chrnb1, Chst11, Chst15, Chst2, Chsy3, Cib2, Cidea, Cimip3, Cited4, Clcn4, Cldn1, Cldn10, Cldn11, Cldn23, Cldn3, Cldn5, Clec12a, Clec2d, Clec2l, Clic1,
Clic5, Clic6, Cmpk2, Cmtm8, Cnih3, Cnrip1, Cntn1, Cobll1, Col11a1, Col14a1, Col16a1, Col23a1, Col24a1, Col4a5, Col5a2, Col6a3, Col7a1, Colec12, Comp, Coro2a, Cotl1, Cpe, Cplx2, Cplx3, Cplx4,
Cpm, Cpvl, Cpxm2, Crabp2, Cracd, Crb2, Creb3l2, Crem, Crip1, Crispld1, Crtc3, Cryba1, Cryba2, Crygb, Crym, Csgalnact1, Csrp3, Cst3, Cstad, Ct55, Ctdspl, Ctif, Ctla2a, Ctsh, Cttnbp2,
Cubn, Cuedc1, Cutal, Cxcl10, Cxcl11, Cxcl12, Cyb5r2, Cyba, Cyfip2, Cyp19a1, Ahrr, Cyp1b1, Cyp27a1, Cyp2a5, Cyp2j11, Cyp2j6, Cyp2j9, Cyp39a1, Cyp4a12b, Cyp4f15, Cyp4v3, Cyp4x1, Cyp51, D030041H20RIK, D130076A03Rik,
D230046O15Rik, D430019H16Rik, D530037H12Rik, D630003M21Rik, D630024D03Rik, D730045A05Rik, D7Zem2, Dab2, Dab2ip, Dapk2, Dapl1, Dbndd1, Dclk1, Dclk3, Ddah1, Ddah2, Ddhd1, Ddit4, Ddr1, Defb30, Defb42, Dennd1c, Dennd2d, Derl3, Dhrs3,
Dhrs7, Dkk1, Dkk3, Dkkl1, Dlg3, Dll1, Dll3, Dll4, Dlx1, Dlx1as, Dlx2, Dlx3, Dlx6, Dmkn, Dmpk, Dmrt2, Dmrt3, Dmrta1, Dmrta2, Dnaaf9, Dnah1, Dnajc6, Dner, Doc2a, Dock11,
Dok4, Dok7, Dpysl2, Dram2, Dsc2, Dscam, Dscc1, Dspp, Dtx3l, Dtx4, Dusp10, Dusp26, Dusp8, Dydc2, Dync1i1, Dzip1l, E030044B06Rik, E130006D01Rik, E230006M18Rik, E230012P03, E2f2, Eaf2, Eci2, Eddm13, Ednra,
Efcab11, Efemp1, Efna1, Efnb1, EG546540, EG668730, Ehf, Eif4e3, Elapor2, Elf1, Elfn1, Ell3, Eloa, Elovl7, Eml1, Emp2, Emx1, Endod1, Entrep2, Nbl1, Epha4, Epha7, Ephb1, Ephb2, Ephx3,
Ephx4, Eps8l2, Erap1, Erg, Errfi1, Esm1, Espn, EST974366, Esx1, Ets1, Eva1b, Evi5l, Evx1, Evx1os, Exoc3l4, Extl2, Eya2, Fabp12, Fabp4, Fabp7, Fads2, Fahd2a, Fam110a, Fam110c, Fam131a,
Fam135b, Fam13a, Fam171b, Fam221a, Fam236c, Fam236e, Fam50b, Farp1, Fbxl12, Fbxl20, Fbxo32, Fbxo43, Fbxw17, Fcgr3, Fdft1, Fdps, Fes, Fgf14, Fgf22, Fgf5, Fgfbp3, Fgfr2, Fhdc1, Fhip1a, Fhl2,
Flacc1, Flnc, Flrt1, Flrt3, Flt3l, Flvcr2, Fmn2, Fndc5, Foxa2, Foxc1, Foxd1, Foxd4, Foxf2, Foxl2, Fras1, Frem2, Frey1, Frk, Frmd6, Frmd7, Frmpd1, Frzb, Fstl5, Furin, Fut4,
Fut8, Fxyd1, Fxyd7, Fyb2, Fzd1, G0s2, Gabra1, Gabra3, Gabrr1, Gad1, Gadd45b, Gal3st4, Galk1, Galns, Galnt12, Galnt18, Galr2, Gata2, Gata6, Gatd3a, Gbe1, Gbp2, Gbp2b, Gbp3, Gbp6,
Gbp8, Gcgr, Gcm2, Rgs16, Gdf10, Gdf11, Gfi1b, Ggt7, Ggta1, Gja4, Gjb1, Gjb3, Gjd2, Glipr2, Glis2, Glrx, Glt28d2, Gm10109, Gm10283, Gm10549, Gm10760, Gm11545, GM1467, Gm15417, GM1592,
GM1713, Gm38414, Gm38415, Gm5069, Gm5329, Gm5447, Gm5577, Gm5600, GM667, GM803, Gm8613, Gmnn, Gnai2, Gnas, Gnaz, Gnb4, Gng10, Gng12, Gng8, Gngt2, Gpat3, Gpc1, Gpc2, Gpm6a, Gpr20,
Gpr37l1, Gpr83, Gpr85, Gprc5a, Gprc5b, Gprc5c, Gprin1, Gpsm1, Gpx8, Gramd1c, Gramd2b, Grb7, Greb1, Grid2, Grifin, Grik4, Grin1, Grin2c, Grin3a, Grina, Grip1, Grk3, Gsdme, Gse1, Gsn,
Gstm1, Gstm2, Gstm3, Gstm5, Gstm6, Gstm7, Ngb, Gucy1b1, Gulo, Gulp1, Gys2, Gzmm, H2-M10.1, H2-M3, H2-T10, H2-T22, Hand1, Hapstr2, Has3, Hbb-bh1, Hebp2, Hecw1, Heph, Herc3, Herc6,
Hes1, Hes5, Hes6, Heyl, Hhat, Hhipl1, Hid1, Hipk2, Hivep2, Hk1, Hkdc1, Hmcn1, Hmgb3, Hmgcr, Hmgcs1, Hmgn3, Hmgn5, Hnmt, Homer2, Hoxb1, Hoxb8, Hoxc4, Hrc, Hrh3, Hs6st2,
Hs6st3, Hsbp1l1, Hsd17b6, Hsh2d, Hspa12a, Hspa12b, Hspb2, Hspb3, Htr1f, Htr3a, Id1, Id2, Id4, Idnk, Ido1, Ifi27, Ifi27l2a, Ifi35, Ifi47, Ifih1, Ifit1, Ifit1bl2, Ifnar1, Ifngr2, Ift43,
Igdcc4, Igf1r, Igf2bp1, Igf2os, Igfbp1, Igfbp5, Igfbpl1, Igkv3-9, Igsf1, Igtp, Iho1, Iigp1, Il10ra, Il10rb, Il12rb1, Il15, Il15ra, Il17rb, Il17rc, Il18, Il1rap, Ildr2, Inha, Inka1, Inppl1,
Insig1, Insl6, Insr, Irf1, Irf2, Irgm1, Irgm2, Irs1, Irx1, Irx2, Irx3, Irx4, Irx5, Isg15, Isl1, Isoc2a, Itga9, Itgam, Itgb1, Itgb8, Itgbl1, Itih5, Itln1, Itm2b, Itpkb,
Jade3, Jak2, Jakmip1, Jakmip2, Jam3, Kalrn, Kank1, Kcna1, Kcna5, Kcna6, Kcnc1, Kcne3, Kcne5, Kcnh2, Kcnh8, Kcnj14, Kcnk1, Kcnmb1, Kcnmb4, Kcnq3, Kcnq4, Kcnt1, Kcp, Kctd12b, Kdm1b,
Kif1a, Kif21a, Kl, Klf13, Klf7, Klhdc7a, Klhl13, Klhl21, Klhl3, Klhl40, Klhl7, Klk13, Klk1b1, Klk1b11, Klk1b22, Klk1b24, Klk1b26, Klk1b3, Klk1b5, Klk1b7-ps, Klk5, Krt12, Krt16, Krt17, Krt18,
Krt20, Krt27, Krt28, Krt42, Krt6a, Krt7, Krt73, Krt79, Krt8, Krt9, Ktn1, L3mbtl3, Lag3, Large2, Lats2, Layn, Lbh, Ldaf1, Ldhb, Lefty1, Letm2, Letmd1, Lfng, Lgals12, Lgals3bp,
Lgr5, Lhfpl1, Lhpp, Lhx1, Lhx2, Lilrb4a, Lima1, Lingo4, Lipg, Lix1, Lman1l, Lmo1, Lmo2, LOC433082, LOC545964, LOC548103, LOC631195, Lox, Lrrn4, Lrig1, Lrp4, Lrrc15, Lrrc18, Lrrc38, Lrrc4,
Lrrc8c, Lrrfip1, Lrriq1, Lrrk2, Lrrn1, Lrtm2, Lsp1, Ltb, Ltc4s, Lurap1l, Lxn, Ly6g6e, Lypd1, Lypd3, Lypd6, Lypd6b, Lzts2, Macc1, Macrod2, Maf, Mafb, Magea9, Maged2, Man1c1, Mansc4,
Map2, Map4k5, Map7d1, Mapk4, Mapk8ip1, Marveld2, Mast4, Mat1a, Mbnl3, MCG_21548, Mdfic, Me3, Med12, Med14, Mef2d, Megf6, Mei1, Mex3b, Mfap2, Mfhas1, Mfng, Mfsd6, Mgarp, Mgat4a, Mgat4c,
Mgat5, Mgst1, Miat, Mical2, Milr1, Mindy2, Mir124-2hg, Mir503hg, Misp, Misp3, Mlkl, Mlph, Mmd, Mmp15, Mmp25, Mnx1, Mobp, Mocos, Mogat1, Mogat2, Morc4, Mospd1, Mpdz, Mpi, Mplkipl1,
Mpp4, Mppe1, Mpped2, Mrc2, Mrgpra4, Mrgpre, Ms4a4b, Ms4a4d, Msmo1, Mst1r, Msx1, Msx2, Mt4, Muc13, Mustn1, Mvb12b, Mx2, Mxd4, Myadml2, Myo18a, Myo18b, Nmi, Myo3a, Myom2, Myoz1,
Naaa, Naalad2, Naip6, Nalcn, Nalf1, Nap1l2, Nap1l5, Nav1, Nbeal1, Ncf2, Nckap1, Nedd9, Neil3, Nfatc4, Nfkbia, Nfkbiz, Ninj1, Ninl, Nipal2, Nkain4, Nkd1, Nlrp4c, Nme2, Nme5, Nnt,
Nod2, Nol3, Nol4, Nos1ap, Noxa1, Npc1, Nptx1, Nqo2, Nr1h3, Nr1i3, Nr2f1os, Nrarp, Nrcam, Nrk, Nsg1, Nsg2, Nsmf, Ntm, Ntng1, Ntng2, Ntrk3, Nuak1, Nudt7, Nxn, Nxpe3,
Nxpe4, Nxt2, Oacyl, Oas1a, Oas1b, Oas1c, Oas1d, Oas1e, Oat, Obox6, Obsl1, Oc90, Ogfr, Olfm1, Olfml2a, Olfml2b, Oog2, Opn3, Oprk1, Optn, Id3, Or4g16, Or4m1, Or5b124, Or5p69,
Or8g26, Osbpl10, P3h2, Pabpn1l, Pacsin3, Paip1, Pak1ip1, Pak3, Pak5, Palmd, Pantr1, Paqr4, Paqr5, Paqr6, Parm1, Parp12, Parp14, Parp3, Parp4, Parp9, Patj, Patl2, Pax3, Pbx3, Pcbd1,
Pcdh18, Pcdh19, Pcdh20, Pcdhac2, Pcdhb12, Pcdhb21, Pcdhb22, Pclaf, Pclo, Pcp4l1, Pcsk2, Pde1c, Pde2a, Pde4b, Pde5a, Pdgfrb, Pdhx, Pdlim3, Pdlim4, Pdpn, Pdzk1, Pdzrn3, Pdzrn4, Peli2, Penk,
Per2, Pfkfb3, Pfkm, Pfn3, Pgap1, Phactr3, Phc2, Phf19, Phldb2, Phlpp1, Pid1, Pigp, Pink1, Pip5kl1, Pirt, Pitx1, Pkd2l1, Pkib, Pknox2, Pla2g12b, Plaat1, Plac1, Plag1, Plbd1, Plcxd3,
Pld1, Plekha1, Plekhg1, Plekhg2, Plekhg3, Plekhh3, Plekhn1, Plekho1, Plet1, Plin2, Plin3, Plk3, Plpp3, Plpp5, Plpp7, Plppr4, Pls3, Plscr3, Plscr4, Plxna2, Plxnb3, Plxnd1, Pm20d2, Pmepa1, Pnma8b,
Podn, Pofut4, Pou6f1, Pphln1, Ppm1e, Ppp1r16b, Ppp2r2b, Ppp3r2, Ppt2, Pramel3a, Pramel6, Prdm1, Prdm6, Prdm8, Prex1, Mbp, Prickle2, Prkacb, Prkar1b, Prkcb, Prkg1, Prkra, Rax, Prnd, Proc, Prom1,
Prox1, Prr19, Prr33, Prrt4, Prss12, Prss8, Prtg, Prune2, Prxl2a, Psd3, Psma1, Psmb10, Psmb8, Psmb9, Psme1, Psme2, Ptges3l, Ptgr1, Ptn, Ptpn13, Ptpn18, Ptpn9, Ptprb, Ptprm, Ptprt,
Pxdc1, Pmp22, Pxylp1, Tns1, Pygb, Pygl, Pyy, Qprt, Qrich2, Rab13, Rab19, Rab3b, Rab9b, Rabgap1l, Raet1c, Raet1d, Rai1, Ramp2, Rap1gap2, Rapgef5, Rasd1, Rasgef1a, Rasgrf1, Rasgrp1, Rasl10a,
Rasl10b, Rassf2, Rassf5, Rbm20, RBMY1A1, Rbp1, Rcn1, Rcbtb2, Rcn2, Rdh8, Rec114, Reep5, Rel, Rem2, Rep15, Resp18, Rflna, Rflnb, Rgcc, Rgma, Rgmb, Rgs10, Rgs14, Rgs17, Rgs2,
Rgs3, Rgs7, Rgs8, Rhbdl3, Rhobtb1, Rhoj, Rhoq, Rhou, Rhox4a, Rhox4c, Rhox4d, Rhox4g, Rhpn2, Rilp, Rassf4, Ripor1, Rln1, Rmdn1, Rnasel, Rnf103, Rnf112, Rnf122, Rnf135, Rnf180, Rnf182,
Rnf213, Rom1, Ror2, Ror1, Rora, Rorc, Rp2, RP23-233B9.8, Rpl22, Rrad, Rragb, Rsad2, Rspo1, Rtl8a, Rtl8c, Rtn1, Rtn3, Rtn4rl1, Rtp4, Rundc3a, S100a16, Saa2, Saa3, Sack1b, Sack1e, Sack1f, Sapcd1,
Scd1, Scg5, Scn2a, Scn2b, Scn4b, Scnn1a, Scrn1, Sct, Scube3, Scx, Sdc2, Sel1l3, Selenom, Selenon, Selenop, Sema3e, Sema3f, Sema4c, Sema5a, Sema5b, Senp7, Sephs1, Serinc5, Serpinh1, Sertad4,
Sertm1, Sesn1, Sesn3, Sez6, Sfi1, Sfxn4, Sfxn5, Sgcb, Sgce, Sgk3, Spp1, Sgpp2, Sh3bgr, Sh3bgrl, Sh3bgrl2, Sh3glb1, Sh3rf2, Shank2, Shb, Shd, She, Shisa2, Shisal1, Shroom1, SIGLEC5,
Sik2, Sirpa, Skint11, Slain1, Slc10a4, Slc15a2, Slc16a11, Slc16a4, Slc16a7, Slc16a9, Slc18a2, Slc18b1, Slc19a3, Slc1a2, Slc22a15, Slc22a17, Slc22a21, Slc22a23, Slc22a3, Slc25a24, Slc25a53, Slc27a2, Slc28a2, Slc2a1, Slc2a10,
Slc2a6, Slc31a2, Slc35g2, Slc37a2, Slc38a3, Slc39a5, Slc40a1, Slc43a1, Slc44a2, Slc44a3, Slc45a2, Slc46a3, Slc49a3, Slc5a5, Slc5a7, Slc6a11, Slc6a13, Slc6a4, Slc7a10, Slc7a8, Slc7a9, Slc8a1, Slc9a7, Slc9a9, Slco4c1,
Slit2, Sltm, Smad3, Smad6, Smbd1, Smim24, Smim48, Smim5, Smoc2, Smpd1, Smpdl3a, Snai1, Snai2, Snai3, Snca, Snn, Snorc, Snph, Snx9, Soat1, Sobp, Socs1, Sorcs2, Sort1, Sox17,
Sox18, Sox9, Sp140l1, Sp140l2, Sp8, Spats2l, Speer8-ps1, Speg, Sphkap, Spink2, Spmip11, Spo11, Spock3, Spon1, Sppl2a, Sprn, Spsb4, Sptb, Sqor, Srgap3, Srgn, Srpk3, Srrm4, Ssh1, Sspo,
St3gal1, St6gal1, St8sia2, St8sia4, Stard4, Stat1, Stat5b, Stk32b, Stk32c, Stk33, Stk39, Stmn3, Stmn4, Stra6l, Stx7, Stxbp1, Stxbp5, Styxl1, Svopl, Sycp3, Sync, Syne1, Syne2, Synpo2l, Syt13
